GO term: pyridoxal 5'-phosphate salvage
Species: Saccharomyces cerevisiae S288C
Database: Gene Ontology annotations
Description: Any process that generates pyridoxal 5'-phosphate, the active form of vitamin B6, from derivatives of it without de novo synthesis.
Identifier: GO:0009443
Synonyms: pyridoxal 5' phosphate salvage
Parent terms: is a pyridoxal 5'-phosphate biosynthetic process; is a metabolic compound salvage
Aspect: biological process
Evidence codes: IBA biological aspect of ancestor; IC inferred by curator; IEA electronic annotation; RCA reviewed computational analysis

Genes annotated directly (3):
- BUD16 (putative pyridoxal kinase BUD16): involved in, IEA; IBA; RCA
- BUD17 (putative pyridoxal kinase BUD17): involved in, IEA; IBA
- PDX3 (pyridoxamine-phosphate oxidase PDX3): involved in, IC PMID:7896706; RCA
